microRNA set: NACC1
Species: Homo sapiens
Database: miEAA, NPInter mature

microRNAs (33):
- hsa-miR-4735-3p
- hsa-miR-600
- hsa-miR-433-3p
- hsa-miR-130a-3p
- hsa-miR-524-3p
- hsa-miR-199a-3p
- hsa-miR-18a-3p
- hsa-miR-18b-3p
- hsa-miR-3184-5p
- hsa-miR-4290
- hsa-miR-582-3p
- hsa-miR-23c
- hsa-miR-144-3p
- hsa-miR-23b-3p
- hsa-miR-3129-5p
- hsa-miR-199b-3p
- hsa-miR-16-1-3p
- hsa-miR-423-3p
- hsa-miR-4268
- hsa-miR-29a-3p
- hsa-miR-30b-3p
- hsa-miR-450b-3p
- hsa-miR-520d-3p
- hsa-miR-185-3p
- hsa-miR-218-2-3p
- hsa-miR-636
- hsa-miR-615-3p
- hsa-miR-218-1-3p
- hsa-miR-1207-3p
- hsa-miR-23a-3p
- hsa-miR-1244
- hsa-miR-523-3p
- hsa-miR-101-3p
